Organism: Mus musculus
Source: MSigDB 2026.2.Mm, Mammalian Phenotype Ontology

Members (98):
P3h4, Fzd9, Scube2, Fam210a, Mmp2, Akr1a1, Lmna, Kitl, Nabp2, Twsg1, Cst5, Son, Klf10, Atp6v1h, Chsy1, Itln1, Prkar1a, Rassf2, Jak1, Tmem178, Notch3, Pls3, Ackr1, Ighm, Clec11a,
Clec2d, Evc2, Wrn, Bmncr, Col1a2, Slc10a7, Lifr, Fblim1, Pitx1, Col1a1, Tshr, Ciita, Mfap2, Tmem119, Tmem263, Ifngr1, Fig4, Bmp2, Isg15, Postn, Fam20c, Ppard, Runx3, Bbln, Serpinf1,
Mtnr1a, Nppc, Fgfr3, Usp1, Gnptab, Naca, P3h1, Ror2, Wwox, Fbn1, Inpp5d, Terc, Cldn18, Lrp5, Cldn12, Abcb4, Ifitm5, Ccn3, Tnfsf14, Id1, Mecom, Prdm5, Mcph1, Ano5, Zbtb40,
Sh3bp2, Runx2, Ctsk, Mgp, Ncoa1, Ank, Ppib, Dpp3, Gpr65, Pdia3, Lif, Inpp4b, Cebpb, Irak3, Notch2, Wdr4, Idh2, Hfe, Col2a1, Pax8, Slc39a14, Gas5, Adipoq

Gene set: MP_DECREASED_BONE_VOLUME
reduced amount of space occupied by bone tissue in the skeleton
Exact source: MP:0010876
